MRPS26
Homo sapiens, Enrichr library huMAP

Set type: proteins that physically interact with the named protein or belong to its complex
Resource: http://proteincomplexes.org/

Genes (25):
- DAP3 (death associated protein 3)
- DDX21 (DExD-box helicase 21)
- DDX27 (DEAD-box helicase 27)
- DDX56 (DEAD-box helicase 56)
- DHX30 (DExH-box helicase 30)
- DKC1 (dyskerin pseudouridine synthase 1)
- EBNA1BP2 (EBNA1 binding protein 2)
- LLPH (LLP homolog, long-term synaptic facilitation factor)
- MOV10 (Mov10 RNA helicase)
- MRPS18B (mitochondrial ribosomal protein S18B)
- MRPS21 (mitochondrial ribosomal protein S21)
- MRPS22 (mitochondrial ribosomal protein S22)
- MRPS23 (mitochondrial ribosomal protein S23)
- MRPS25 (mitochondrial ribosomal protein S25)
- MRPS27 (mitochondrial ribosomal protein S27)
- MRPS28 (mitochondrial ribosomal protein S28)
- MRPS33 (mitochondrial ribosomal protein S33)
- MRPS35 (mitochondrial ribosomal protein S35)
- MRPS7 (mitochondrial ribosomal protein S7)
- MRPS9 (mitochondrial ribosomal protein S9)
- NOP16 (NOP16 nucleolar protein)
- NOP53 (NOP53 ribosome biogenesis factor)
- NSA2 (NSA2 ribosome biogenesis factor)
- RPL26 (ribosomal protein L26)
- RPL26L1 (ribosomal protein L26 like 1)
